Vps55/Vps68 complex
Candida albicans SC5314, Gene Ontology annotations

A membrane-associated protein complex that is required for a late stage of endosomal transport. In budding yeast, this complex consists of Vps55p and Vps68p proteins.

Identifier: GO:0034424
Parent terms: is a membrane protein complex; part of endosome membrane
Aspect: cellular component
Evidence codes: IBA biological aspect of ancestor

Genes annotated directly (3):
- CAALFM_C703970CA (uncharacterized protein): part of, IBA
- CAALFM_CR03130WA (uncharacterized protein): part of, IBA
- CAALFM_C602180WA (uncharacterized protein): part of, IBA
